# PIP2 (oleate-activated transcription factor PIP2)

Organism: Saccharomyces cerevisiae
Source: TFLink, small- and large-scale evidence

Targets (1195):
ABF2, ABM1, ABP1, ABP140, ACB1, ACC1, ACO1, ACS2, ADE16, ADH1, ADH2, ADH3, ADH4, ADH5, ADR1, AEP3, AGA1, AGA2, AGX1, AHA1, AHC2, AI1, AI5_BETA, AIM17, AIM20,
AIM29, AIM34, AIM4, AIM41, AIM7, AKR1, AKR2, ALB1, ALD2, ALD3, ALD5, ALD6, ALG12, ALG14, ALG3, ALG6, ALG7, ALG8, ALG9, ALO1, ALT1, ALY1, AMD1, ANS1, ANT1,
APA1, APC2, APD1, APL4, APP1, APQ12, APS1, APS2, APT2, ARC15, ARE1, ARF1, ARL1, ARL3, ARN2, ASC1, ASI1, ASN2, ATG27, ATG34, ATG38, ATO3, ATP14, ATP15, ATP16,
ATP17, ATP18, ATP19, ATP2, ATP20, ATP8, ATR1, ATX1, AUR1, AUS1, AVT3, AVT5, BAP2, BAR1, BAT1, BAT2, BCH1, BCH2, BCY1, BDS1, BET1, BET2, BET5, BGL2, BNA1,
BNR1, BOL3, BOP3, BPL1, BSC5, BSC6, BTN2, BUB1, BUD16, BUD19, BUD21, BUD22, BUD27, BUD28, BUD7, BUL1, CAB5, CAF120, CAF16, CAF20, CAJ1, CAM1, CAT2, CAX4, CBC2,
CCR4, CCS1, CCT6, CCW14, CDC16, CDC24, CDC31, CDS1, CEP3, CFT1, CHA1, CHA4, CHC1, CHO2, CHS7, CHZ1, CIN4, CIR1, CIS3, CIT1, CKI1, CLN2, CLN3, CMC1, CMD1,
CMK2, CMP2, CNL1, COB, COF1, COS1, COX12, COX13, COX17, COX7, COX8, COX9, CPA1, CPT1, CRC1, CRH1, CRZ1, CSE4, CSN9, CST6, CST9, CTA1, CTS1, CTT1, CUE4,
CUL3, CUP1-1, CUP1-2, CWC21, CWC27, CWH43, CYB2, CYB5, CYC3, CYS3, CYS4, CYT1, DAK1, DAL5, DAN4, DAP1, DCI1, DED81, DEF1, DFR1, DIA1, DIC1, DIE2, DIG1, DJP1,
DLD2, DLD3, DMA1, DMA2, DOC1, DPL1, DPS1, DSE2, DSS4, DUG1, DUS3, DUS4, DUT1, EAR1, EBP2, ECI1, ECM1, ECM13, ECM2, ECM30, ECM7, EEB1, EFM1, EGD1, ELC1,
ELF1, ELO1, ELO2, ELO3, EMC4, EMC5, EMC6, EMP70, ENA1, ENA2, ENO1, ENO2, ENP2, ENT1, EPT1, ERC1, ERD2, ERG11, ERG13, ERG3, ERG4, ERG5, ERG9, ERR1, ERR2,
ERR3, ERV1, ERV15, ERV2, ESF2, ESP1, EUC1, EXG1, EXG2, EXO84, FAA1, FAA2, FAF1, FAS1, FBA1, FCF1, FCF2, FCY1, FCY2, FCY21, FDH1, FDH2, FEX1, FEX2, FIG1,
FIT2, FIT3, FKH2, FLC1, FLO5, FMP40, FMP42, FMP46, FOX2, FPR1, FRA1, FRE3, FRE4, FRE5, FRE8, FRQ1, FRS1, FRS2, FRT1, FUN12, FUN19, FUN26, FUS1, FYV5, FYV7,
FZF1, GAL1, GAL10, GAS2, GAS3, GAS5, GAT2, GCD11, GCD6, GCV2, GDH1, GDI1, GDT1, GEX2, GFD1, GGC1, GID8, GIM5, GIP3, GIS1, GIS2, GLC3, GLO4, GLT1, GLY1,
GNA1, GND1, GON7, GOT1, GPI1, GPI13, GPI15, GPI16, GPI2, GPP1, GPP2, GPX2, GRE1, GRX1, GRX2, GRX3, GRX8, GSH1, GUK1, GUS1, GUT1, HAC1, HAM1, HAP2, HAP4,
HBT1, HEK2, HEM1, HEM14, HER1, HES1, HHF1, HHT1, HIR1, HMF1, HMG2, HMLALPHA1, HMRA1, HMS2, HNM1, HNT2, HOL1, HOM3, HOS3, HPF1, HPT1, HRI1, HRR25, HSH49, HSP10,
HSP12, HSP150, HSP26, HSP30, HTA1, HTA2, HTB1, HTZ1, HUB1, HXK2, HXT11, HXT2, HXT3, HXT5, HXT6, HXT7, ICE2, ICL1, ICS2, IDP2, IDP3, IFA38, IGO1, IKI1, ILV1,
IMD2, IMD3, IMD4, IME2, IMG2, IMP2, IMP2', INM2, INN1, INO1, INO4, IPT1, IRA2, IRC25, IRC8, ISD11, ISF1, IST2, ISU2, ISY1, IXR1, IZH1, IZH2, IZH4, KES1,
KEX2, KGD4, KIN2, KIP1, KIP3, KRE1, KRE33, KRE6, KRI1, KRR1, KTR1, KTR3, LAC1, LAG1, LAP2, LAP3, LAS21, LCB1, LCL2, LDB18, LDB19, LDB7, LEU1, LEU2, LIP1,
LIP2, LOC1, LOT5, LPX1, LRP1, LSM12, LSM2, LSM3, LSM4, LSM5, LSM6, LSM7, LSM8, LTP1, LYP1, LYS1, LYS21, LYS4, LYS9, MAK3, MAL11, MATALPHA1, MBR1, MCH1, MCH5,
MCK1, MCT1, MDH1, MDH2, MDH3, MDL2, MDM10, MDM35, MED11, MED7, MEK1, MEP1, MET12, MET13, MET14, MET17, MET2, MET31, MF(ALPHA)1, MF(ALPHA)2, MFA1, MGA1, MHR1, MIC12, MIC19,
MID2, MIM1, MIP1, MIR1, MIX23, MLF3, MLP2, MMM1, MMS2, MNL1, MNN4, MNS1, MNT4, MOD5, MPC1, MPC3, MPP6, MRF1, MRN1, MRP10, MRP17, MRP20, MRP21, MRPL15, MRPL24,
MRPL27, MRPL31, MRPL32, MRPL33, MRPL37, MRPL38, MRPL39, MRPL4, MRPL44, MRPL50, MRPL6, MRPS16, MRPS17, MRPS18, MRT4, MRX7, MSA1, MSG5, MSN2, MSS4, MTC3, MTQ2, MTW1, MUP3, MVD1,
MXR1, MXR2, MYO3, MYO5, MZM1, NAB3, NAB6, NAM7, NAP1, NAR1, NAT5, NCB2, NCE103, NDC1, NDE1, NDI1, NEO1, NFS1, NFU1, NHP2, NHP6A, NIP7, NMA1, NOP1, NOP10,
NOP15, NOP16, NOP53, NOP8, NRD1, NRG2, NRT1, NSE5, NSG2, NTF2, NTH2, NUP100, NUP120, NUP42, NUP60, NUP82, OAC1, OCA2, OCT1, OLE1, OLI1, ORM1, OST2, OST3, OST4,
OXA1, PAA1, PAF1, PAL1, PAM16, PAN1, PAT1, PAU5, PCL9, PCM1, PCS60, PDA1, PDC1, PDC5, PDR1, PDR15, PDR16, PER33, PET9, PEX11, PEX18, PEX25, PEX5, PEX6, PEX7,
PFK2, PFK27, PGA2, PGI1, PGK1, PGM1, PGS1, PHM6, PHM7, PHO12, PHO2, PHO5, PHO84, PHO91, PHR1, PIC2, PIP2, PIR1, PIR3, PKH1, PKR1, PLB2, PLB3, PLP2, PMA2,
PMT2, PMT3, PMT4, POC4, POL3, POM33, POP4, POP5, POP6, POP7, POP8, POT1, POX1, PPH21, PPH3, PPQ1, PRB1, PRE1, PRE9, PRK1, PRM1, PRM15, PRM5, PRM7, PRP11,
PRP28, PRR1, PRR2, PRS5, PRX1, PRY1, PRY2, PSF3, PSR1, PTA1, PTH1, PTK1, PTP2, PTP3, PTR2, PUB1, PUN1, PUP1, PUT1, PXA1, PXA2, PXR1, PYK2, QCR7, QCR8,
QDR1, QRI5, QRI7, RAD53, RAM1, RAP1, RAS1, RAS2, RAX1, RBG1, RBL2, RCF1, RCF2, RCR1, RDI1, RDL1, RDL2, RDR1, RDS1, RER2, RET2, RET3, REV7, REX4, RFA3,
RGI2, RGS2, RHO2, RHO4, RIB4, RIB5, RIM1, RIM101, RIM11, RIM21, RIP1, RIT1, RKM1, RKM4, RLI1, RLM1, RME1, RMP1, RNH203, RNR3, RNR4, ROD1, ROX1, ROX3, RPA12,
RPA34, RPB10, RPB4, RPB8, RPB9, RPC10, RPL11A, RPL11B, RPL12B, RPL14A, RPL14B, RPL16A, RPL16B, RPL17A, RPL17B, RPL19A, RPL19B, RPL20A, RPL20B, RPL21A, RPL21B, RPL22A, RPL22B, RPL23A, RPL23B,
RPL24A, RPL24B, RPL25, RPL26A, RPL26B, RPL27A, RPL27B, RPL28, RPL29, RPL3, RPL30, RPL31A, RPL31B, RPL32, RPL33A, RPL33B, RPL34A, RPL34B, RPL35A, RPL35B, RPL36A, RPL36B, RPL37A, RPL37B, RPL38,
RPL40A, RPL40B, RPL41A, RPL41B, RPL42A, RPL42B, RPL43A, RPL43B, RPL4A, RPL4B, RPL6A, RPL6B, RPL7A, RPL8A, RPL8B, RPM2, RPN1, RPN13, RPP0, RPP1, RPP1A, RPP2A, RPS10A, RPS10B, RPS11A,
RPS11B, RPS12, RPS13, RPS14A, RPS15, RPS16B, RPS17A, RPS17B, RPS18A, RPS18B, RPS19A, RPS19B, RPS1A, RPS1B, RPS21A, RPS21B, RPS22A, RPS22B, RPS23A, RPS23B, RPS24A, RPS24B, RPS25A, RPS25B, RPS26A,
RPS26B, RPS27A, RPS27B, RPS28B, RPS29A, RPS29B, RPS3, RPS30A, RPS30B, RPS31, RPS4A, RPS5, RPS6A, RPS6B, RPS7B, RPS8A, RPS8B, RRD1, RRG7, RRN11, RRP1, RRP17, RRP36, RRP40, RRP42,
RRP45, RRS1, RRT14, RRT6, RSA3, RSC30, RSM10, RSM18, RSM19, RSM25, RSM27, RSP5, RTC6, RTN1, RTS1, RTT102, RUB1, SAC1, SAC6, SAD1, SAG1, SAH1, SAM1, SAM2, SAP30,
SBH2, SBP1, SCD5, SCD6, SCH9, SCS22, SCT1, SCW10, SCW11, SCW4, SDH1, SDH5, SDL1, SDO1, SDP1, SDS23, SDS24, SEC1, SEC11, SEC12, SEC16, SEC17, SEC21, SEC59, SEC61,
SEC62, SEC66, SEC72, SEC8, SED1, SEM1, SER1, SFH1, SFM1, SFP1, SFT1, SGF11, SGS1, SIM1, SIP2, SIT4, SKG6, SKO1, SKP1, SLA2, SLG1, SLI1, SLM3, SLT2, SLY41,
SMD2, SMD3, SME1, SMF1, SMF3, SMK1, SMT3, SMX2, SNA3, SNC1, SNC2, SND2, SNF11, SNF2, SNF5, SNF7, SNL1, SNX3, SOD1, SOL2, SOL4, SOM1, SOR1, SPC2, SPC29,
SPC3, SPL2, SPP382, SPS18, SPS19, SPT14, SPT16, SPT4, SRB6, SRL1, SRP14, SRP21, SRP40, SRV2, SSA4, SSB1, SSB2, SSC1, SSE2, SSH1, SSM4, SSN3, SSP120, SSS1, SSU1,
SSY1, SSZ1, STB3, STE18, STE2, STE23, STE24, STE3, STE6, STL1, STP3, STP4, STT3, SUB1, SUC2, SUI1, SUN4, SUR2, SVL3, SWS2, SYG1, TAF10, TAF9, TAH1, TAH11,
TAM41, TAN1, TAO3, TAT2, TBS1, TCB3, TDA11, TDA4, TDA7, TDH1, TDH2, TDH3, TEF1, TEF4, TEL2, TES1, TFC3, TFG2, TGL1, TGL5, THG1, THI7, THI72, THR1, THR4,
TIF1, TIF11, TIF34, TIF35, TIM10, TIM11, TIM12, TIM13, TIM23, TIM50, TIM8, TIP1, TIP20, TKL1, TKL2, TMA16, TMA17, TMA22, TMA7, TMN2, TMS1, TNA1, TOA1, TOA2, TOF2,
TOK1, TOM40, TOM6, TOM7, TOM71, TOS1, TOS8, TPD3, TPM1, TPM2, TPO1, TPO4, TPO5, TPS1, TPS2, TPT1, TRF5, TRM13, TRS20, TRS23, TRX1, TRX2, TSR2, TSR3, TUB1,
TUB2, TUB3, TVP18, TY1A-DR3, TY1B-DR3, TY2A-LR1, TY3A-G, TYS1, UBA2, UBC12, UBC4, UBC7, UBC9, UBP7, UBX2, UBX7, UFO1, UGA3, UME1, UME6, UPS3, URA1, URA3, URA4, URM1,
USA1, USO1, UTH1, UTP11, UTP23, VAM3, VAM6, VAN1, VBA4, VCX1, VHR1, VHR2, VHS1, VIP1, VMA16, VMA2, VMA22, VMA7, VMA9, VNX1, VPH1, VPS21, VPS25, VPS34, VPS53,
VPS62, VPS63, VPS73, VRG4, VRP1, VTC1, WHI2, WHI3, WSC2, WSC3, WSC4, WTM2, XBP1, YAK1, YAP6, YAR1, YBT1, YCK1, YCK2, YDJ1, YEF3, YIF1, YIP1, YKE2, YKE4,
YKT6, YND1, YNK1, YPI1, YPK2, YPS1, YPS3, YPT6, YPT7, YRB1, YRF1-3, YRF1-4, YSH1, YSY6, ZEO1, ZPR1, ZRT1, ZRT3, ZUO1, ZWF1
